Organism: Homo sapiens
Source: miEAA, NPInter precursor

microRNAs (3):
- hsa-mir-196a-2
- hsa-mir-216b
- hsa-mir-98

microRNA set: ENY2
